protein demethylation (GO:0006482)
Mus musculus, miEAA, GO Annotations indirect mature

microRNAs (26):
mmu-let-7b-5p mmu-miR-106a-5p mmu-miR-106b-5p mmu-miR-129-5p mmu-miR-130a-3p mmu-miR-130b-3p mmu-miR-136-5p mmu-miR-155-5p mmu-miR-17-5p mmu-miR-19a-3p mmu-miR-19b-3p mmu-miR-20a-5p mmu-miR-20b-5p mmu-miR-291b-3p mmu-miR-301a-3p mmu-miR-301b-3p mmu-miR-3110-5p mmu-miR-329-3p mmu-miR-362-3p mmu-miR-425-5p mmu-miR-466f-3p mmu-miR-466i-3p mmu-miR-5125 mmu-miR-721 mmu-miR-7b-5p
mmu-miR-93-5p
